GOBP_RESPONSE_TO_FOLLICLE_STIMULATING_HORMONE
Mus musculus, MSigDB 2026.2.Mm, GO biological process

response to follicle-stimulating hormone

Exact source: GO:0032354

Members (22):
Epha8, Epha3, Por, Ppargc1a, Gclc, Notch1, Star, Inhba, Ednra, Fshr, Edn1, Gclm, Ghsr, Gata4, Epha5, Hsp90aa1, Tgfbr3, Gata1, Pde4d, Akr1c18, Efna5, Srd5a2
